Organism: Mus musculus
Source: miEAA, GO Annotations indirect mature

microRNAs (42):
- mmu-miR-101c
- mmu-miR-105
- mmu-miR-122-5p
- mmu-miR-1249-3p
- mmu-miR-1264-3p
- mmu-miR-129-5p
- mmu-miR-133a-3p
- mmu-miR-146b-5p
- mmu-miR-149-5p
- mmu-miR-15a-5p
- mmu-miR-181a-5p
- mmu-miR-185-5p
- mmu-miR-186-5p
- mmu-miR-200a-3p
- mmu-miR-203-5p
- mmu-miR-208a-3p
- mmu-miR-208b-3p
- mmu-miR-23b-3p
- mmu-miR-24-3p
- mmu-miR-26a-5p
- mmu-miR-27b-3p
- mmu-miR-291b-3p
- mmu-miR-3062-5p
- mmu-miR-3067-5p
- mmu-miR-3110-5p
- mmu-miR-324-3p
- mmu-miR-340-5p
- mmu-miR-34a-5p
- mmu-miR-34b-5p
- mmu-miR-3572-3p
- mmu-miR-434-3p
- mmu-miR-466b-3p
- mmu-miR-466c-3p
- mmu-miR-466p-3p
- mmu-miR-466q
- mmu-miR-499-5p
- mmu-miR-5098
- mmu-miR-5125
- mmu-miR-680
- mmu-miR-690
- mmu-miR-694
- mmu-miR-9-5p

microRNA set: positive regulation of histone H3-K4 methylation (GO:0051571)
